# negative regulation of cellular response to vascular endothelial growth factor stimulus

Organism: Canis lupus familiaris
Source: Gene Ontology annotations
Aspect: biological process
Evidence codes: IEA electronic annotation

Any process that stops, prevents or reduces the frequency, rate or extent of cellular response to vascular endothelial growth factor stimulus.

Genes annotated directly (2):
- ATP2B4 (ATPase plasma membrane Ca2+ transporting 4): involved in, IEA
- ADAMTS12 (ADAM metallopeptidase with thrombospondin type 1 motif 12): involved in, IEA

Further genes annotated to more specific terms (5):
ANGPT1, CADM4, DAB2IP, EMILIN1, PIK3CB

Identifier: GO:1902548
Synonyms: down regulation of cellular response to vascular endothelial growth factor; down regulation of cellular response to vascular endothelial growth factor stimulus; down regulation of cellular response to VEGF; down-regulation of cellular response to vascular endothelial growth factor; down-regulation of cellular response to vascular endothelial growth factor stimulus; down-regulation of cellular response to VEGF
Parent terms: is a negative regulation of cellular response to growth factor stimulus; is a regulation of cellular response to vascular endothelial growth factor stimulus
Regulates: negatively regulates cellular response to vascular endothelial growth factor stimulus
Child terms with annotated genes: negative regulation of vascular endothelial growth factor signaling pathway (5)
